# Two pore domain potassium channel domain

Organism: Homo sapiens
Source: Harmonizome dataset InterPro Predicted Protein Domain Annotations
Set type: protein domain
Association: protein-protein domain associations by sequence similarity to domain signatures
Measurement: association by computational motif search

Genes (21):
KCNK1 KCNK10 KCNK12 KCNK13 KCNK15 KCNK16 KCNK17 KCNK18 KCNK2 KCNK3 KCNK4 KCNK5 KCNK6 KCNK7 KCNK9 KCNN1 KCNN2 KCNN3 KCNN4 KCNT1 KCNT2

Link: https://www.ebi.ac.uk/interpro/entry/IPR013099
